# negative regulation of RNA polymerase II transcription preinitiation complex assembly

Organism: Sus scrofa
Source: Gene Ontology annotations
Aspect: biological process
Evidence codes: ISS sequence or structural similarity

Any process that stops, prevents, or reduces the frequency, rate or extent of RNA polymerase II transcriptional preinitiation complex assembly.

Genes annotated directly (1):
- HMGB1 (high mobility group box 1): involved in, ISS

Identifier: GO:0017055
Synonyms: down regulation of RNA polymerase II transcriptional preinitiation complex assembly; down-regulation of RNA polymerase II transcriptional preinitiation complex assembly; downregulation of RNA polymerase II transcriptional preinitiation complex assembly; negative regulation of RNA polymerase II transcriptional pre-initiation complex assembly; negative regulation of RNA polymerase II transcriptional pre-initiation complex biosynthesis; negative regulation of RNA polymerase II transcriptional preinitiation complex assembly
Parent terms: is a negative regulation of protein-containing complex assembly; is a regulation of RNA polymerase II transcription preinitiation complex assembly; is a negative regulation of transcription initiation by RNA polymerase II
Regulates: negatively regulates RNA polymerase II preinitiation complex assembly
